Compound: SERATRODAST
Species: Homo sapiens
Database: DSigDB
Evidence: PubChem bioassay activity

Targets (3):
- PPARD (peroxisome proliferator activated receptor delta): Potency 29.847 uM
- NFE2L2 (NFE2 like bZIP transcription factor 2): Ratio Potency (uM) 21.9567 uM
- TDP1 (tyrosyl-DNA phosphodiesterase 1): Potency 16.7889 uM
